GO term: TRAM-dependent toll-like receptor 4 signaling pathway
Species: Rattus norvegicus
Database: Gene Ontology annotations
Description: The series of molecular signals initiated by a ligand binding to a toll-like receptor 4 where the TRAM adaptor mediates transduction of the signal. Toll-like 4 receptors are pattern recognition receptors that bind bacterial lipopolysaccharide (LPS) to initiate an innate immune response.
Identifier: GO:0035669
Synonyms: TRAM-dependent TLR4 signaling pathway; TRAM-dependent toll-like receptor 4 signalling pathway
Parent terms: is a toll-like receptor 4 signaling pathway; is a TRAM-dependent toll-like receptor signaling pathway
Aspect: biological process
Evidence codes: IEA electronic annotation; ISO sequence orthology; ISS sequence or structural similarity

Genes annotated directly (3):
- Prkce (protein kinase C, epsilon): involved in, ISS; ISO
- Rab11fip2 (RAB11 family interacting protein 2): involved in, IEA; ISO
- Ticam2 (TIR domain containing adaptor molecule 2): involved in, ISO
